positive regulation of apoptotic process (GO:0043065)
Drosophila melanogaster, FlyEnrichr library GO Biological Process GeneRIF

Set type: genes linked to the term through PubMed papers that mention both

Genes (17):
14-3-3epsilon, 192347, Buffy, CycG, Debcl, Diap1, E2f1, EcR, how, mib2, Nf-YB, slpr, Stat92E, Su(var)205, TBPH, mTor, TrpA1
